# frontometaphyseal dysplasia 2

Organism: Rattus norvegicus
Source: Rat Genome Database disease ontology annotations
Evidence codes: ISO sequence orthology

A frontometaphyseal dysplasia characterized by generalized skeletal dysplasia, deafness, urogenital defects and an increased tendency to form keloid scars that has material basis in heterozygous mutation in MAP3K7 on chromosome 6q15.

Genes annotated directly (1):
- Map3k7 (mitogen activated protein kinase kinase kinase 7): ISO from OMIM; ISO from ClinVar PMID:25741868

Identifier: DOID:0111787
Synonyms: FMD2
Parent terms: is a autosomal dominant disease; is a frontometaphyseal dysplasia
